increased mature ovarian follicle number
Mus musculus, Mouse Genome Informatics, Mammalian Phenotype annotations of single-gene genotypes

than normal numbers of ovarian follicles that are ready for ovulation and present a blanched spot (the follicular stigma) where the graafian follicle is about to rupture on the surface of the ovary; a first maturation (meiotic) division of the primary oocyte usually occurs just prior to rupture of the follicle

Identifier: MP:0008870
Parent terms: is a abnormal ovarian follicle number; is a abnormal mature ovarian follicle morphology

Genes whose perturbation gives this phenotype (4):
- Abhd2 (abhydrolase domain containing 2): Abhd2<em1Lshko>/Abhd2<em1Lshko> PMID:34568325; Abhd2<em1Lshko>/Abhd2<+> PMID:34568325
- Bax (BCL2-associated X protein): Bax<tm1Sjk>/Bax<tm1Sjk> PMID:9988273
- Pgr (progesterone receptor): Pgr<tm1Bwo>/Pgr<tm1Bwo> PMID:7557380
- Sfrp4 (secreted frizzled-related protein 4): Sfrp4<tm1.1Boer>/Sfrp4<tm1.1Boer> PMID:30942852
